Organism: Danio rerio
Source: ZFIN single-gene phenotypes, by affected structure or process
Aspect: biological process

Genes whose perturbation gives this phenotype (1):
- s1pr1 (sphingosine-1-phosphate receptor 1): (process quality) y1Tg + MO2-s1pr1 ZDB-PUB-120907-16

Phenotype: regulation of blood vessel remodeling
Any process that modulates the rate, frequency or extent of blood vessel remodeling, the reorganization or renovation of existing blood vessels.
Identifier: GO:0060312
Synonyms: regulation of blood vessel remodelling
Parent terms: is a regulation of anatomical structure morphogenesis; is a regulation of tissue remodeling
Regulates: regulates blood vessel remodeling
